# telencephalon cell migration

Organism: Xenopus laevis
Source: Gene Ontology annotations
Aspect: biological process
Evidence codes: ISS sequence or structural similarity

The orderly movement of a cell from one site to another at least one of which is located in the telencephalon.

Genes annotated directly (1):
- foxb1.S (forkhead box B1 S homeolog): acts upstream of or within, ISS

Identifier: GO:0022029
Parent terms: is a forebrain cell migration; part of telencephalon development
